Organism: Rattus norvegicus
Source: Wikipathways, Enrichment Map gene sets

Genes (5):
Ache Ahsg Pcyt1a Pdha1 Pemt

Pathway: Acetylcholine synthesis
Identifier: WP360
